macrophage colony-stimulating factor receptor activity (GO:0005011)
Rattus norvegicus, miEAA, GO Annotations indirect mature

microRNAs (1):
- rno-miR-34a-3p
